# BCL6 CHIP CHIP ALL CI

Organism: Homo sapiens
Source: SignatureDB (Staudt laboratory)

Genes (3011):
AAGAB, AASDHPPT, ABAT, ABCB9, ABCD2, ABCE1, ABHD10, ABHD12, ABHD15, ABHD16A, ABHD5, ABI2, ABI3, ABLIM2, ABT1, ABTB2, ACAA1, ACAD11, ACADSB, ACADVL, ACBD5, ACD, ACIN1, ACOT7, ACOX1, ACP1, ACP2, ACP6, ACSF2, ACSS2, ACTR1A, ACTR3, ACTR6, ACYP1, ADAM10, ADAM17, ADAT1, ADAT2, AZIN2, COQ8B, ADCY8, ADH5, ADIPOR1, ADO, ADPRHL1, ADSL, AFF1, AFF3, AFG3L2, AGA, AGBL5, AGER, AGPAT1, AGPAT5, AGPS, AGTRAP, AHCY, AHCYL2, AHSA2P, AIMP1, AK8, AKAP11, AK9, AKIRIN2, AKR1A1, AKR1B10, AKT1S1, ALDH2, ALDH4A1, ALDH9A1, ALG1, ALG14, ALG3, ALG5, ALG8, ALKBH2, ALKBH3, ALKBH7, ALOX5, CARF, AMACR, AMBRA1, AMD1, AMMECR1, AMN1, AMOT, ANAPC10, ANAPC13, ANG, ANGPTL6, ANKMY2, ANKRD10, ANKRD12, ANKRD13A, ANKRD24, ANKRD28, ANKRD34A, ANKRD49, ANKRD55, ANKS1A, ANKS1B, ANKZF1, ANO6, ANO8, ANXA5, AP1AR, AP1G1, AP1S1, AP1S2, AP1S3, AP2A1, AP2B1, AP3B1, AP3S1, AP3S2, AP4E1, APBA3, APBB3, APC, APEX1, APIP, APLF, APOL6, APPBP2, ARF3, ARF6, ARFGEF1, ARFIP1, ARHGAP1, ARHGAP11A, ARHGAP15, ARHGAP4, ARHGAP5, ARHGAP9, ARHGEF1, ARHGEF7, ARHGEF9, ARID1A, ARID3B, ARID4A, ARID5A, ARID5B, ARIH2, ARL3, ARL6IP6, ARMC5, ARPC2, ARPC4, ARPC5, ARPC5L, ACTRT3, ARPP19, ARPP21, ARRDC3, ARV1, ASB3, ASB7, ASH1L, ASH2L, GET3, ASPM, ASXL1, ATAD1, ATAD2, ATF4, ATF5, ATF6, ATF7, ATF7IP, ATG12, ATG13, ATG2B, ATG3, ATG4C, ATG9A, ATM, ATP1B1, ATP1B3, ATP2A2, ATP2B4, ATP5F1A, ATP5F1B, ATP5F1E, ATP5MF, DMAC2, ATP6V0A1, ATP6V0B, ATP6V1A, ATP6V1B2, ATP6V1C1, ATP8A1, ATP8B3, ATXN1, ATXN7L2, AURKA, AURKB, AUTS8, AVEN, AZIN1, B2M, B3GNT2, B3GNT7, B4GALT1, B4GALT5, BACH2, BAG1, BAG4, BAG6, BANF1, BASP1, BAX, BAZ1B, BAZ2A, BAZ2B, BBS4, BCAP29, BCAS4, BCCIP, BCL2, BCL2A1, BCL2L12, BCL6, BCL7A, BCL9, BCR, BCS1L, BDNF-AS, BET1L, BHLHE41, BIRC2, BIRC3, BIVM, BLK, BLNK, BLOC1S1, BLZF1, BMI1, BMP2K, BMP7, BMPR2, BOLA2, BOLA2B, BPGM, BPHL, BRAF, BRCA2, BRD1, BRD2, BRD8, BABAM2, BRIX1, BROX, BRWD1, BSCL2, BSG, BTBD10, BTBD6, BTBD7, BTF3L4, BTG2, BTK, BTN2A1, BTN2A3P, BTN3A3, BUB1, BUB3, BYSL, TSPOAP1, BZW1, EDRF1, SKIDA1, ZNF22-AS1, R3HCC1L, FAM204A, C10orf88, SELENOH, C11ORF48, CSTPP1, NKAPD1, C11orf58, C11orf71, DDIAS, FAM216A, RHNO1, FERRY3, ATG101, TIGAR, RITA1, C12orf57, C12orf60, LINC01465, RUBCNL, PROSER1, BORA, TMEM260, DNAAF2, C14orf119, ARHGAP5-AS1, GON7, CEP128, LINC01588, MIDEAS, SYNE3, C14orf93, TMEM266, ST20-AS1, GDPGP1, CMC2, VPS35L, CFAP20, TEN1, HID1, TEFM, ADPRM, BACC1, HROB, FAM222B, SCIMP, MIR22HG, LDLRAD4, TPGS2, C18orf54, TPGS1, CBARP, MFSD12, SWSAP1, DNAAF3, ACTMAP, SMG9, EMC10, C1D, LRIF1, FIRRM, C1orf115, SPRTN, AUNIP, ADAMTSL4-AS1, SZRD1, MICOS10, INKA2, RHEX, C1orf220, ODR4, COA6, CHTOP, LINC00467, C1QTNF6, C1RL, GID8, MROH8, SHLD1, NDUFAF5, GATD3, SPATC1L, CFAP298, C21orf91, GUCD1, C22orf23, C2CD2, CNPPD1, C2orf42, TSLIG2, PRADC1, TRABD2A, RMP64, XXYLT1, CMSS1, HMCES, C3orf38, ABHD18, ARLN, SMIM14, TMA16, C4orf46, C5orf22, NADK2, C5orf34, ANXA2R, TRAPPC13, OARD1, DCPH1, C6orf47, ERMARD, SUGCT, MPLKIP, TMEM243, YAE1, MTURN, COA1, CYREN, FMC1, C8orf33, CFAP418, NDUFAF6, SMIM19, TTI2, LINC00589, ARHGEF39, ERCC6L2, FAM221B, ERCC6L2-AS1, CFAP77, MSANTD3, ARRDC1-AS1, C9orf85, NMRK1, CAB39, CABIN1, CACNB3, CACYBP, CAGE1, CALCOCO1, CALM3, CAMK2D, CAMK2G, CAPN1, CAPN10, CAPN3, CAPRIN2, CAPZA1, CARD8, CARM1, DNAI7, GOLM2, KNL1, CASK, CASP8, CASP8AP2, CBLL1, CBX2, CBX3, CBX5, CBY1, KYAT1, KYAT3, SGF29, CCDC102A, CCDC102B, DNAAF19, CFAP36, CCDC106, VMA22, CCDC121, CCDC13, ODAD3, CCDC43, CEP95, CCDC50, WASHC3, NSRP1, MIX23, TRMT13, CCDC77, CCDC82, CENATAC, CCDC85B, CCDC87, CCDC93, YJU2, CCDC97, SPDL1, CCHCR1, CCL15, CCL3, CCL3L1, CCL3L3, CCNC, CCND1, CCND2, CCND3, CCNH, CCNI, CCNL2, CCR6, NOCT, CCS, CCT2, CCT5, CCT7, CD164, CD22, CD27, CD274, CD37, CD38, POLR1G, CD46, CD52, CD53, CD55, CD68, CD69, CD74, CD79A, CD86, CD99L2, CD99P1, CDC123, CDC14A, CDC20, CDC25B, CDC26, CDC40, CDC42EP2, CDC45, CDC7, CDCA3, CDCA4, CDCA7, CDCA7L, CDCA8, CDIPT, CDK11B, CDK14, CDK16, CDK17, CDK19, CDK5, CDKN1B, CDKN2A, CDON, CDV3, CEBPG, CELSR1, CENPA, CENPE, CENPK, CENPL, CENPN, CENPO, CENPP, CEP152, CEP290, CEP57, CEP57L1, CEP63, CEP76, CES1, CFH, CGGBP1, CHAF1B, CHCHD6, COA4, CHD4, CHEK1, CHEK2, CHERP, CHML, CHMP2B, CHMP5, CHN1, CHORDC1, CHRNA6, CHST2, CHST7, CHTF8, CIB1, CIC, CIDEC, CIITA, CIRBP, UTP4, CISH, CITED1, CITED2, CITED4, CKAP2, CKAP2L, CKB, CKMT1A, CKMT1B, CLASP1, CLCN2, CLCN3, CLIC1, CLIP1, CLN3, CLNS1A, CLOCK, CLPTM1, CLSTN1, CLTC, CLYBL, CMAHP, CMC1, CNBP, CNOT1, CNOT10, CNOT6, CNPY2, CNTROB, COASY, COCH, COG5, COL11A1, COL19A1, CERT1, COMMD5, COMMD6, COMMD7, COPA, COPS3, COPS4, COPS5, COPS6, COQ4, COQ5, COQ6, COQ7, CORO2B, COX11P1, COX15, COX17, COX6C, COX7C, COX8A, CPEB3, CPEB4, CPSF1, CPSF2, CPSF3, CPSF7, CRADD, CREB3L4, CREBZF, CRIPT, CRYM, CRYZ, CRYZL1, CSAD, CSNK1A1, CSNK1G3, CSNK2A2, CSPP1, CSTF1, CSTF2T, CTAGE3P, CTC1, CTDSP1, CTNND1, CTSA, CTSZ, CUEDC1, CUL2, CUL3, CUTA, CUTC, CWC25, CWC27, CXCR4, TASL, LINC01560, PBDC1, DNAAF6, CYB5B, CYB5D1, CYB5D2, CYB5R4, CYB5R5, CYB561A3, CYCS, TXLNGY, CYP20A1, CYP39A1, CYTIP, TKFC, DARS1, DARS2, DAXX, DAZAP2, DBF4B, DCAF11, DCAF13, DCAF16, DCAF17, DCAF7, DCAF8, DCK, DCLRE1A, DCLRE1C, DCPS, DCTN4, DCTN5, DCTN6, DCUN1D3, DDB1, DDB2, DDIT3, DDIT4, DDX10, DDX23, DDX25, DDX3Y, DDX5, DDX52, DDX54, DDX56, RIGI, DDX59, DDX6, DEGS1, DENND4A, DENND5B, DEPDC4, DFFB, DGAT2, ESS2, DGKD, DGKE, DHPS, DHRS12, DHX16, DHX29, DHX35, DHX38, DHX57, DIAPH2, DICER1, DIDO1, SLC49A4, DIS3, DKFZP779L1853, DLAT, DLGAP3, DLST, DMAP1, DNAH11, DNAJA3, DNAJB11, DNAJB12, DNAJB2, DNAJB5, DNAJC14, DNAJC17, DNAJC2, DNAJC27, DNAJC28, DNAJC3, DNAJC30, DNAJC7, DNAJC8, DNAJC9, DNMT1, DOCK4, DOCK8, DOHH, DOK3, DPAGT1, DPH2, DPH5, DPM1, DPM2, DPM3, DPP9, DROSHA, DUS4L, DUSP11, DUSP19, DUSP2, DUSP4, DUSP5, DUSP6, DUSP7, DYNC1I2, DYNC2LI1, DYNLRB1, E2F5, EBAG9, EBF1, ECE1, ECE2, ECHDC1, EDEM1, EDEM3, EED, EEF1A1, EEF1B2, EEF1D, EEF1G, EEPD1, EFCAB11, EFCAB7, EFNA3, EFNA5, EFTUD2, EGR1, EGR2, EGR3, EHBP1L1, EHD1, EHD3, EHMT2, EID1, EIF1, EIF1AD, EIF1AY, EIF2AK3, EIF2B3, EIF2S3, EIF3E, EIF3F, EIF3H, EIF3J, EIF3L, EIF4E, EIF4E1B, EIF4E2, EIF4EBP2, EIF4ENIF1, EIF4G2, EIF5, EIF5A2, EIF5B, EIF6, ELAC1, ELAVL3, ELFN2, ELL, ELL3, ELMOD3, ELOVL1, ELOVL6, ELP3, ELP4, EME1, EML4, ENO3, ENY2, EP300, EPB41, EPB41L4A, EPC2, EPHB6, EPM2AIP1, EPN1, EPN2, EPS15, SELENOI, ERAL1, ERAP2, ERBIN, ERCC4, ERCC5, ERCC6, ERCC8, ERGIC2, ERH, ERLEC1, ERO1B, ERP27, ERP29, ERP44, ESF1, ESPL1, ESPNL, ESRRA, ESYT1, ESYT2, ETFA, ETFDH, ETS1, ETV2, ETV5, ETV6, EVI5L, EWSR1, EXOC5, EXOC8, EXOSC1, EXOSC6, EXOSC7, EXOSC8, EXOSC9, EXTL2, F2, FCMR, UBALD1, ABHD17B, PCED1B, FAM114A2, FAM120A, PABIR2, AMER1, RETREG2, FAM156A, FAM156B, EMC9, FAM161A, FAM161B, FAM162A, ZC2HC1A, ATPSCKMT, FAM177A1, FAM185A, PSME3IP1, ZBED8L, STRIP2, FAM43A, FAM43B, TENT5A, CYRIA, FAM53C, SINHCAF, TMEM255B, MIGA1, FAM76B, FAM81A, RMDN2, FAM91A1, CIAO2A, CIAO2B, TSLIG3B, FANCD2, FANCG, FANCL, FAR1, FARS2, FASTKD2, FAU, FBXL14, FBXL19, FBXL5, FBXO11, FBXO33, FBXO36, FBXO5, FBXO8, FBXW11, FBXW4, FBXW5, FCGR2C, FCHO2, FCHSD2, FCRL4, FCRL5, FEM1B, FGD6, FGFBP3, FHL5, FIBP, FICD, FIG4, FKBP14, FKBP15, FKBP3, FKBP4, FKBP5, FKBP7, FKBP8, FLAD1, FLCN, EPB41L4A-DT, FLJ13224, FLJ16124, LINC01530, CCDC71L, FLJ36848, FLJ37035, SPEN-AS1, TAPT1-AS1, FLJ40852, FLJ41733, FLJ46347, FMNL3, FMO4, FNBP4, FNDC3A, FNTB, FOS, FOXE1, FOXJ3, FOXM1, FOXN2, FOXO1, FOXO4, FOXP4, FPGT, FRA10AC1, FRAT1, FRAT2, FRMD6, FSTL3, FTH1, FTL, FTO, FTSJ1, FUCA1, FUS, FUT7, FUZ, FXR1, FXYD5, FXYD7, FYN, FYTTD1, FZD1, FZD2, FZD6, G2E3, G6PC3, GABARAP, GABARAPL2, GABPB1, GABPB2, GADD45A, GADD45B, GAK, GALNT10, GALNT2, GALNT15, GAN, GANC, GAPDH, GAR1, GARS1, GART, GC, GCH1, GCK, GCLM, GCN1, GCNT1, GDAP2, GDI2, GEMIN4, GEN1, GFM2, GFOD1, GFOD2, GIT1, GLB1L, GLI1, GLOD4, GMDS, GNAI3, GNB2, RACK1, GNG3, GNG7, GNGT2, GNL3L, GNS, GOLGA1, GOLGA3, GOLGA7, GOLGA8B, GOLPH3, GOLT1B, GOPC, GORAB, GPATCH2, GPBP1, GPCPD1, GPER1, GPN1, GPN3, GPR108, GPR150, GPR160, GPR173, GPR3, GPR63, GPHRA, GPHRB, GRAP, GRB2, GRIPAP1, GRK4, GRK6, GRN, GRPEL2, GRPR, GSK3A, GSPT2, GTF2B, GTF2F2, GTF2H4, GTF2I, GTF2IRD2, GTF2IRD2B, GTF3C2, GTF3C4, GTF3C6, GTPBP10, GTPBP2, GTPBP3, GTPBP8, H2AX, H3-3B, HARBI1, HAUS1, HAUS2, HAUS8, HAX1, HBP1, LAMTOR5, HCK, HDAC1, HDAC2, HDAC5, HDAC9, HDHD2, HEATR1, MROH2A, HEBP2, HELB, HELLS, HELQ, HERC3, HERC5, HES7, HEXA, HEXIM1, HHATL, SLC71A1, HIBCH, HIF3A, HIPK1, HIPK3, H1-1, H1-3, H2AC4, H2AC6, H2AC7, H2AC8, H2AC11, H2AC12, H2AC13, H2AC15, H2AC16, H2BC3, H2BC4, H2BC5, H2BC6, H2BC8, H2BC11, H2BC12, H2BC13, H2BC14, H2BC15, H2BC17, H3C2, H3C3, H3C8, H4C3, H4C5, H4C8, H4C9, H4C11, H4C12, H4C13, H2AC18, H2AC19, H2AC21, H2AC20, H2BC21, H3C15, H4C14, H4C15, H4C16, HIVEP1, HLA-C, HLA-DMB, HLA-DQB2, HLA-DRA, HLA-E, HMBS, HMG20A, HMGB1, HMGCL, HMGCR, HMGCS1, HMGN2, HNRNPA1, HNRNPA2B1, HNRNPA3, HNRNPAB, HNRNPC, HNRNPD, HNRNPK, HNRNPM, HNRNPUL1, HNRNPDL, HOXA13, HPCAL1, HPR, RIDA, HS2ST1, HSCB, HSD17B11, HSP90AA1, HSP90AB1, HSP90B1, HSP90B2P, HSPA1A, HSPA8, HSPBAP1, HSPBP1, HSPD1, HSPE1, HSPG2, HTATSF1, HYAL2, ICAM1, ICAM5, ID2, ID3, IDE, IDH3B, IDI1, IER2, IER3, IER5, IER5L, IFIH1, IFIT3, IFT172, IFT46, IFT52, IGF2BP1, IGF2BP3, IGF2R, IGHA1, IGHG1, IGL, IGLV6-57, IKBKB, IKZF3, IKZF5, IL10RA, IL10RB, IL17D, IL1RAP, IL23A, IL24, IL4I1, IL7, ILF2, ILF3, ILK, IMMP1L, PATJ, ING1, ING4, INO80, INO80C, INPPL1, INSIG1, INSIG2, INTS2, INTS4, INTS5, INTS6, INTS7, INTS9, INVS, IPO11, IPO8, IQCB1, DRC10, IQGAP2, IRAK1, IRAK4, IREB2, IRF2BP2, IRF2BPL, IRF4, IRF8, IRGQ, ISCU, ISG20L2, ISL2, ISOC1, ISOC2, ITFG1, ITGAL, ITGB1, ITGB1BP1, ITGB2, ITGB3BP, ITGB8, ITPA, ITPK1, ITPKC, ITPR2, ITSN1, IVNS1ABP, IWS1, JAZF1, JMJD1C, JMJD6, JOSD2, JRKL, JUN, KAT5, KATNB1, KAZALD1, KBTBD2, KBTBD3, KBTBD6, KBTBD8, KCMF1, KCNH8, KCNJ1, KCTD12, KCTD20, POGLUT2, KDM1A, KDM3A, KDM4A, KDM4C, KDM5A, KDM6B, IST1, WASHC5, KIAA0319, PRORP, MARF1, KIAA0586, KIAA0753, TMEM131L, CEP162, KIAA1143, ARFGEF3, KANSL1, KIAA1328, CCDC191, UNC79, VIRMA, CEP44, PPP1R18, KIF14, KIF15, KIF20A, KIF2C, KIF4A, KIF5B, KIF9, KLC4, KLF5, KLF6, KLHDC4, KLHL14, KLHL2, KLHL5, KLHL7, KLHL9, KLLN, KLRC2, KMO, KNTC1, KPNA4, KPTN, KRTAP11-1, AFG1L, LACTB2, LAMC1, LAMP1, LARP4, LARS1, LASP1, CERS2, LBR, LDLR, LDLRAP1, LEKR1, LENG1, LENG9, LEO1, LETMD1, LGALS13, LGALS8, LGMN, LHFPL2, LIAS, LIN7C, LIN9, LINS1, LIPT1, LIX1L, LLGL1, LMBR1L, LMCD1, LMF2, LMNB1, LNP1, LNX2, LOC147727, LOC284649, LOC285074, LOC339290, LOC344967, LOC399900, LOC400752, LOC400940, LOC401233, LOC439951, LOC440944, LOC644656, LOC646976, LOC647323, LOC678655, LOC728705, LOC729040, LOC729652, BORCS5, LOH12CR2, LONP1, LONP2, ADGRL1, LRCH1, LRIG1, LRP12, LRP4, LRP8, LRPPRC, LRR1, LRRC14, NRROS, LRRC57, LRRC61, PPP1R42, LRRC8A, LRRIQ3, LRRK1, LRSAM1, LRTOMT, LSG1, LSM1, LSM14A, LSM3, LSM4, NAA38, LSR, LTA, LTA4H, LUC7L2, LUZP6, LY86, LY96, LYL1, LYN, LYPD1, LYRM1, LYRM4, ETFRF1, LZIC, LZTFL1, MACC1, MAD2L1BP, MAG, MAGED2, MAGEF1, MALAT1, MALT1, MAML3, MAN1A2, MAN2B1, MAN2C1, MANBA, MANBAL, MAP1S, MAP2K5, MAP3K12, MAP3K4, MAP3K5, MAP3K8, MAP4K4, MAP7D1, MAPK1, MAPK10, MAPK7, MAPKAPK2, MAPKAPK3, MAPRE2, MARCHF5, MARCKS, MARS2, MAT2A, CGAS, MBD6, SLC25A51, MCF2L2, MCL1, MCM10, MCM2, MCM3, MCM4, MCTS1, MDH1B, MDM4, MECP2, MED12, MED16, MED17, MED18, MED19, MED20, MED21, MED23, MED4, MEF2C, MEF2D, MEIS1, MEIS2, MEPCE, TLNRD1, EEF1AKMT2, METTL16, METTL17, METTL18, METTL21A, METTL23, METTL3, METTL4, TMT1A, METTL8, MFAP3, MFN2, MFSD8, OGA, MGRN1, MICAL1, MINK1, MIPEP, MITD1, MKS1, MLH1, KMT2A, KMT2E, MLLT11, MLLT3, MLST8, MLX, MMAB, MMACHC, MMADHC, MMD, MNAT1, MOB4, MOCS3, MOGAT1, MOGAT2, MORN5, MOV10, MPEG1, MPHOSPH6, MPHOSPH8, MPND, MPST, MPZL1, MRAS, MRE11, MRM1, MRPL57, MRPL1, MRPL13, MRPL14, MRPL16, MRPL18, MRPL30, MRPL35, MRPL36, MRPL37, MRPL39, MRPL41, MRPL42, MRPL44, MRPL46, MRPL49, MRPL51, MRPL52, MRPL54, MRPS11, MRPS12, MRPS14, MRPS16, MRPS18A, MRPS18B, MRPS18C, MRPS27, MRPS31, MRPS33, MRPS9, MRRF, MS4A2, MS4A4A, MSH2, MSH5, MT2A, MTA2, MTAP, MTBP, MTDH, MTERF3, MTFP1, MTFR1, MTHFD2L, MTMR4, MTO1, MTPAP, MTPN, MTRF1L, AP5M1, MUL1, MUS81, MUTYH, MVK, MYBL1, MYD88, MYL12A, MYL4, MYL6, MYL6B, MYL11, MYNN, MYO1C, MYO1G, MYO9A, KAT7, MZT1, MZT2A, MZT2B, N4BP1, N4BP2, NAA15, NAA16, NAA35, NAA50, NAB2, NACA, NACC1, NADSYN1, NAIF1, NAIP, NAMPT, NANP, NAPSB, ICE2, NAT10, NBL1, NBPF1, NCAPD2, NCAPG, NCAPH, NCF1, NCF4, NCKAP1L, NCKIPSD, NCLN, NCOR1, PRDM10-DT, SNHG29, ZFAS1, NCSTN, NDC80, NDE1, NSMCE3, NDST2, NDUFA1, NDUFA11, COXFA4L2, COXFA4P1, NDUFA8, NDUFA9, NDUFAF2, NDUFAF4, NDUFB1, NDUFB6, NDUFB8, NDUFS1, NDUFS5, NDUFS6, NEAT1, NECAP1, NEDD9, NEIL1, NEIL2, NEK1, NEK9, NENF, NEU1, NEURL2, NFATC4, NFE2L1, NFE2L2, NFIA, NFKBIL1, NFXL1, NFYA, NFYC, NGLY1, NHLRC3, NIPAL3, NIPBL, NIPSNAP3A, NIPSNAP3B, NIT1, NIT2, NKIRAS1, NKIRAS2, NKX2-1, NME1, NME1-NME2, NME7, NMNAT1, NOL3, NOL8, NOP14, NOP56, NOSIP, NOTCH1, NOTCH2, NOTCH2NLA, NOTCH4, NPAT, NPC1, NPC2, NPHP4, NPM1, NPPC, NPTN, NQO1, NQO2, NR1H3, NR4A2, NR4A3, NR6A1, NRBF2, NRBP1, NRDC, NRL, NRN1, NRSN2, NSA2, NSMCE2, NSUN2, NSUN5, NTN3, NTPCR, NUBP2, NUCB1, NUCKS1, NUDC, NUDCD1, NUDCD2, NUDCD3, NUDT22, NUDT5, NUDT6, NUDT9, NUF2, NUP107, NUP133, NUP155, NUP205, NUP54, NUP62, NUP62CL, NUP85, NUP88, NUP58, NUS1, NUSAP1, NXF1, NXN, NXPH4, NXT1, OAS1, NABP1, NABP2, OCIAD1, OCRL, OGT, OIP5, OPN3, ORC1, ORC6, ORMDL1, ORMDL2, OSBPL10, OSBPL11, OSBPL3, OSCP1, OSGEP, OSM, OTUD5, OTX1, OXA1L, OXR1, P2RY8, PAAF1, PABPC1, PACSIN2, PAFAH1B3, PAFAH2, PAICS, PAIP1, PAIP2, PALB2, PAN2, PANK3, TENT2, TENT4A, PAPPA-AS1, PAPSS1, PAQR8, PARD6A, PARG, PARK7, PARP1, PARP2, PARP3, PARP4, PARP8, PARS2, PATL1, PAWR, PAX5, PAXIP1, PCBP1, PCDH9, PCDHGB7, PCDHGC3, PCF11, PCNP, PCNT, PCNX1, PCOTH, PCSK4, PDAP1, PDCD11, PDE12, PDE4DIP, PDHX, PDIA4, PDIK1L, PDLIM1, PDP1, PDSS1, PDXDC1, PDZD11, PDZD7, PEA15, PEAK1, PECR, PEF1, PEG10, PER1, PEX13, PEX14, PEX2, PEX3, PEX6, PFAS, PFDN1, PFDN2, PFDN4, PFDN5, PFN2, PGAP1, PGM2L1, PGRMC2, PHC1, PHF13, PHGDH, PHKB, PHLDA1, PHRF1, PI4KB, PIAS3, PIBF1, PICALM, PIF1, PIGB, PIGF, PIGL, PIGM, PIGU, PIGY, PIH1D2, PIK3CA, PIK3CG, PIK3IP1, PIK3R3, PIK3R4, PILRB, PIM2, PIP4K2A, PIP4K2B, PITPNB, PITPNC1, PIWIL2, PKIA, PKIB, PKN2, PKNOX1, PLCH1, PLCXD2, PLD4, PLEKHA2, PLEKHA8, PLEKHA8P1, PLEKHB2, PLEKHF2, PLEKHJ1, KIZ, PLOD3, PLRG1, PLSCR1, PLXNA2, PM20D1, PMAIP1, PMS1, PMS2P1, PMS2P5, PMVK, PNKP, PNMA8B, PNO1, PNPLA1, PNPLA4, PNPLA6, PNRC1, PNRC2, POC5, POLA1, POLDIP2, POLDIP3, POLG, POLG2, POLK, POLQ, POLR1A, POLR1B, POLR1D, POLR2A, POLR2F, POLR2J, POLR2J3, POLR2K, POLR2L, POLR3C, POLR3GL, POMP, POP4, PORCN, POT1, PPAN, PPAN-P2RY11, PLPP6, PPCS, PPFIA3, PPFIBP2, PPHLN1, PPIG, PPIL1, PPM1B, PPM1D, PPM1G, PPP1CB, PPP1R10, PPP1R11, PPP1R12A, PPP1R13L, PPP1R15A, PPP1R16B, PPP2CA, PPP2R2A, PPP2R3C, PPP2R5D, PPP3CB, PPP3R1, PPP5C, PPP6R2, PPT2, PPWD1, PQBP1, PRAME, PRCP, PRDM10, PRDM15, PRDX1, PRDX2, PRDX5, PRELID1, PREPL, PRF1, PRH1, PRIM1, PRIM2, PRKAA1, PRKAB1, PRKACB, PRKAR1A, PRKCI, PRKCSH, PRKDC, THAP12, PRMT1, PRMT2, PRMT5, PRND, PRNP, PROKR1, PROX1, PRPF18, PRPF31, PRPF38A, PRPF39, PRPF4, PRPF40A, PRPF40B, PRR19, PRRC2A, PRRC2C, PRSS8, PSD4, PSG1, PSIP1, PSMA2, PSMA3, PSMA8, PSMB1, PSMB10, PSMB3, PSMB8, PSMB9, PSMC2, PSMC3, PSMC3IP, PSMC4, PSMC6, PSMD1, PSMD11, PSMD12, PSMD3, PSME3, PTAFR, PTCD2, PTCD3, DISP3, PTDSS1, PTEN, PTGER4, PTGES3, PTMAP4, PTP4A1, PTP4A2, HACD2, PTPN23, PTRH2, PTTG1, PUM1, PURG, PUS10, PUS3, PUS7L, PVRIG, NECTIN4, PWP1, PYCR3, PYGB, PYGO2, QTRT2, R3HDM1, RAB10, RAB1A, RAB1B, RAB23, RAB24, RAB28, RAB30, RAB33B, RAB43, RAB4B, RAB5B, RAB29, RABGAP1L, RABGGTB, RAC2, RAD50, RAD51, RAD51AP1, RAD51B, RAD9B, RALGPS2, RALY, RAP1GDS1, RAPH1, RASA2, RASA4, RASAL2, RASGEF1B, RASGRP2, RASSF5, RASSF6, RBBP4, RBBP6, RBBP8, RBKS, RBM11, RBM15, RBM18, RBM19, RBM23, RBM25, RBM34, RBM39, RBM42, RBM43, RBM47, RBM4B, RBM7, RBM8A, RBX1, RCHY1, RCSD1, RDH11, RDH14, RECQL4, REEP5, REEP6, REPIN1, RERE, RETSAT, REV3L, RFC2, RFTN1, RFX1, RFX3, RFX5, RFXAP, TRMT10A, RGS1, RGS14, RHBDD1, RHBDD3, RHEBL1, RHOF, RHOH, RHOQ, RIBC1, RIBC2, RIC8A, RIEG2, RIMBP3, RIMBP3B, RIN3, RLIM, RMI1, RMND1, RMND5A, RNASEH1P1, RNASEH2A, RNASEK, RNASET2, RND1, RNF11, RNF113A, RNF115, RNF121, RNF135, RNF138, RNF139, RNF14, RNF141, RNF186, RNF214, RNF34, RNF6, MRM3, RNPC3, RNPS1, ROBO2, RPAIN, RPAP1, RPGRIP1L, RPIA, RPL12, RPL14, RPL15, RPL18, RPL19, RPL22, RPL22L1, RPL29, RPL30, RPL32, RPL32P3, RPL36, RPL36AL, RPL37, RPL4, RPL41, RPL5, RPL6, RPL6P2, RPL7L1, RPL9, RPRD1B, RPS10, RPS17, RPS18, RPS19, RPS25, RPS6KA2, RPS7, RPS9, RPSA, RRAGB, RRM2B, METTL25B, RRP8, RSBN1L, CPLANE2, RSL24D1, RSRC2, RTCA, RTN4, RTTN, S100A13, S100PBP, S1PR3, S1PR4, SACM1L, SAP30, SAP30L, SAR1B, SARNP, SART3, SASH3, SASS6, SATB1, SBDS, SC5D, SCAF4, SCARB2, SCFD2, SCML4, SCO1, SDCBP, SDF2, SDF2L1, SDHAF2, SDHD, SDK1, SDSL, SEC14L1, SEC14L2, SEC23A, SEC24A, SEC24B, SEC31A, SEC61G, SEC62, SEH1L, SELPLG, SEMA4C, SENP1, SENP3, SENP6, SENP8, SELENOF, SEPHS1, SEPHS2, SEPSECS, SEPTIN6, SEPTIN7, SELENOW, SERBP1, SERF1A, SERINC1, SERINC3, SERINC5, SERTAD3, SESN1, SESTD1, SETBP1, SETD1A, SETD3, SETD7, SF3A2, SF3B2, SFI1, SFMBT2, SFSWAP, SFT2D3, SFXN2, SFXN3, SFXN4, SGCE, SGK1, POMK, SGMS1, SGPP1, SH2B3, SH3GLB1, SH3KBP1, SH3YL1, SIAH1, SIAH2, SIDT1, SIGMAR1, SIK1, SIK3, SIN3A, SIPA1L3, SIRT4, SIRT6, SKA3, MTREX, SLAMF6, SLC15A3, SLC16A1, SLC16A13, SLC16A6, SLC19A2, SLC1A5, SLC20A1, SLC20A2, SLC22A4, SLC25A11, SLC25A23, SLC25A25, SLC25A27, SLC25A32, SLC25A35, SLC25A36, SLC25A39, SLC25A43, SLC26A2, SLC26A4, SLC27A4, SLC2A1, SLC2A5, SLC30A7, SLC31A1, SLC33A1, SLC35A1, SLC35A4, SLC35A5, SLC35B2, SLC35C1, SLC35D1, SLC35E1, SLC35E2A, SLC35F5, SLC37A2, SLC38A2, SLC39A8, SLC39A9, SLC3A2, SLC4A1AP, SLC4A2, SLC6A4, SLC7A11, SLC8A1, SLC9A8, GUSBP15, SMAD3, SMAD4, SMAD6, SMAGP, SMARCAD1, SMARCAL1, SMARCE1, SMC1A, SMC1B, SMC2, SMC3, SMC5, SMC6, PPP4R3B, SMG5, SMG6, SMG7, SMN1, SMN2, SMPD4, SMYD2, SNCB, SND1, SNRNP200, SNRNP27, SNRNP35, SNRNP48, SNRPD2, SNRPD3, SNUPN, SNX15, SNX3, SNX5, SOAT2, SOCS1, SOCS2, SOCS3, SOCS5, SON, SORL1, SOS1, SOX5, SP100, SP140, SP8, SPACA5, SPAG7, SPAG9, SPAST, SPATA17, AFG2A, AFG2B, SPC25, SPCS2, SPG11, SPHK2, SPNS1, SPPL2B, SPRED1, SPRY1, SPTLC1, SRBD1, SRD5A1, SREBF2, SREK1IP1, SRI, SRMS, SRP19, SRPK1, SRPRA, SRR, SRSF1, SRSF10, SRSF2, SRSF6, SRSF7, SS18, SSBP1, SSH1, SSH2, SSX2IP, ST3GAL1, DENND2B, ST6GAL1, ST6GALNAC3, ST6GALNAC4, ST7L, ST8SIA4, ST8SIA6, STAG2, STAG3L1, STAG3L2, STAG3L3, STAM2, STAMBPL1, STAP1, STAT1, STAT3, STAT6, STAU2, STIM1, STIM2, STK11IP, STK16, STK17A, STK17B, STK35, STOML2, STRADA, STRN, STRN3, STX10, STX2, STX5, STX7, STX8, STXBP3, STXBP4, STXBP5, STYX, SUB1, SUCLG1, SUFU, SULT1A3, SUPT3H, SUPT6H, SUPT7L, SUPV3L1, SWAP70, SYF2, SYK, SYNGR3, SYPL1, SYVN1, TAB2, TADA3, TAF10, TAF11, TAF12, TAF15, TAF1A, TAF4, TAF7, TAL2, TAPT1, TARBP2, TARDBP, TARS1, TAS2R14, TAS2R5, TAX1BP1, TBC1D15, TBC1D17, TBC1D22A, TBC1D7, TBCCD1, TBCE, TBCEL, TBCK, TBL1X, TBL1XR1, TBL2, TBP, TBPL1, FYRD1, FASTKD4, TBX6, TBXAS1, ELOC, TCF7L1, TCF7L2, TCL6, TCOF1, TCP1, TCP11L2, DYNLT2, TDP1, TDRD3, TDRD6, TDRKH, TECPR1, TELO2, TEX10, TFG, TFIP11, TFPT, TGFB2, TGFBR1, TGIF2, THAP1, THAP2, THAP6, THAP7, THAP8, THAP9, THEM4, THG1L, THOC1, TICAM2, TIFA, TIGD1, TIGD2, TIGD4, TIGD5, TIMM17B, TIMM22, TIMM44, TIMM8A, TIMM8B, TIMM9, TIPARP, TIPIN, TK1, TLCD1, TLN1, TLR1, TLR4, TM2D1, TM7SF3, TM9SF1, TM9SF4, TMBIM6, TMC6, TMCO1, TMED1, TMED10, TMED7, TMEM106B, TMEM109, TMEM116, TMEM138, TMEM140, TMEM143, CATSPERD, TMEM154, TMEM164, TMEM167B, TMEM168, TMEM169, TMEM175, TMEM216, TMEM38B, RXYLT1, TMEM50A, TLCD4, TMEM60, TMEM63C, SARAF, TMEM67, TMEM68, TMEM69, TMEM79, TMEM87A, PGAP6, TMEM8B, TMF1, TMOD2, TMTC3, TMX1, TMX2, TMX3, TMX4, TNF, TNFAIP3, TNFRSF11A, TNFRSF17, TNFSF13B, TNFSF8, TNFSF9, TNNI3K, TNPO2, TNPO3, TOE1, TOM1L2, TOMM70, TOP2B, TOPORS, TOR1AIP1, TOR3A, TOX4, TP53, TP53I13, TPM4, TPP2, TPR, TPX2, TRA2A, TRA2B, TRAF1, TRAPPC1, TRAPPC3, TRAPPC4, TRAPPC8, TRERF1, TRIM23, TRIM26, TRIM38, TRIM39, TRIM44, TRIM5, TRIM52, TRIM62, TRIM9, TRIP11, TRIP12, TRMT112, TRMU, TRNAU1AP, TRPM7, TRPS1, TRPT1, TRPV3, TRUB2, TSC22D2, TSEN15, TSGA10, TSPAN1, TSPAN14, TSPAN4, TSPYL1, EIPR1, TST, TTBK2, TTC13, TTC14, TTC17, TTC23, ODAD4, IFT70B, EMC2, TTC9C, TTI1, TTL, TTLL7, TUBA1A, TUBA1B, TUBB2A, TUBGCP5, TUT1, TXLNG, TXN, TXNDC12, TXNDC17, NME9, TXNDC9, TXNIP, TXNL4B, TYMP, TYROBP, TYW1, TYW3, U2SURP, UBA1, UBA5, UBA6, UBB, UBC, UBE2B, UBE2E1, UBE2E2, UBE2G1, UBE2I, UBE2N, UBE2Q1, UBE2Q2, UBE2S, UBE2Z, UBE4A, UBL7, UBLCP1, UBQLN1, UBR1, UBR4, UBR7, UBTD2, UBXN11, UBXN7, UBXN8, UCHL1, UCHL3, UEVLD, UFC1, UFD1, UFM1, UFSP2, UGP2, UHMK1, BLTP3A, BLTP3B, UHRF2, UIMC1, ULK1, ULK4, UNC119B, UNC45A, UNK, UQCR11, UQCRB, UQCRC2, UQCRH, UROS, USF1, ATP5MK, USO1, USP12P1, USP13, USP15, USP21, USP25, USP3, USP32, USP34, USP38, USP4, USP48, USP5, USPL1, UTP18, UTP23, UXS1, VAMP4, VCPIP1, VEGFA, VEZT, VLDLR, VMAC, VMP1, VPS11, VPS13B, CHMP3, VPS25, VPS29, VPS33B, VPS35, VPS45, VPS4B, VPS52, VPS53, VPS54, VPS72, VRK1, VRK3, VTI1A, WARS2, WAS, WASF1, WASF2, WBP11, WBP4, BUD23, WDFY2, WDPCP, WDR1, WDR12, CFAP52, WDR17, WDR20, WDR3, DYNC2I2, WDR36, WDR37, WDR53, WDR5B, WDR6, WDR62, WDR73, WDR74, WDR75, WDR83, DNAAF10, WEE1, WHAMM, NSD3, PYM1, CCN6, WNT11, WNT2B, WNT5A, WRAP53, WRN, WTAP, XAB2, XBP1P1, XKR9, XPC, XPNPEP1, XPO5, XRRA1, YARS1, YBX1, YES1, YIPF4, YOD1, YPEL5, YWHAB, YWHAE, YY1, YY1AP1, ZBTB11, ZBTB20, ZBTB37, ZBTB4, ZBTB41, ZBTB45, ZC3H10, ZC3H15, ZC3H4, ZC3H7A, ZC3H7B, ZC3HAV1, ZC3HC1, ZCCHC3, TUT7, ZCRB1, ZCWPW1, ZDHHC16, ZDHHC2, ZDHHC3, ZDHHC5, ZDHHC6, ZDHHC7, ZEB2, ZFAND3, ZFAND5, ZFC3H1, ZNF106, ZFP3, ZFP30, ZFP36, ZFP36L1, ZFP91, ZFP91-CNTF, ZFPM1, ZFYVE19, ZFYVE26, ZKSCAN1, ZKSCAN3, ZKSCAN5, ZMAT5, ZMYM1, ZMYM4, ZMYM5, ZMYND12, ZMYND8, ZNF10, ZNF121, ZNF142, ZNF143, ZNF146, ZNF148, ZNF154, ZNF184, ZSCAN26, ZKSCAN8, ZSCAN9, ZNF2, ZNF215, ZNF22, ZNF223, ZNF224, ZNF226, ZNF236, ZBTB18, ZPR1, ZNF264, ZNF271P, ZNF277, ZNF280D, ZNF281, ZNF283, ZNF292, ZNF3, ZNF302, ZNF304, ZNF317, ZNF322, ZNF335, ZNF35, ZNF350, ZNF37A, ZNF391, ZNF394, ZNF398, ZNF410, ZNF425, ZNF432, ZNF443, ZNF445, ZNF451, ZNF460, ZNF473, ZNF480, ZNF490, ZNF491, ZNF501, ZNF503, ZNF546, ZNF552, ZNF559, ZNF562, ZNF565, ZNF566, ZNF569, ZNF570, ZNF573, ZNF575, ZNF576, ZNF580, ZNF585A, ZNF587, ZNF592, ZNF608, ZNF613, ZNF614, ZNF616, ZNF620, ZNF655, ZNF668, ZNF684, ZNF687, ZNF69, ZNF692, ZNF700, ZNF707, ZNF74, ZNF740, ZNF75D, ZNF768, ZNF773, ZNF775, ZNF778, ZNF79, ZNF791, ZNF799, ZNF800, ZNF804A, ZNF83, ZNFX1, ZNHIT1, ZNHIT2, ZNHIT3, ZRANB2, ZRSR2, ZSCAN16, ZSCAN2, ZSCAN22, ZSCAN30, ZWILCH, ZWINT, ZYX, ZZEF1
